Organism: Rattus norvegicus
Source: Alliance of Genome Resources disease annotations
Evidence codes: IEA electronic annotation

Associated genes (1):
- Lrit3 (leucine-rich repeat, Ig-like and transmembrane domains 3): implicated via orthology, IEA based on LRIT3 (Hsa), Lrit3 (Mmu)

Disease: congenital stationary night blindness 1F
A congenital stationary night blindness characterized by autosomal recessive inheritance that has material basis in compound heterozygous mutation in the LRIT3 gene on chromosome 4q25.
Identifier: DOID:0110864
Synonyms: congenital stationary night blindness 1F autosomal recessive; congenital stationary night blindness, type 1F; CSNB1F; LRIT3-RELATED DISORDERS
Parent terms: is a congenital stationary night blindness; is a autosomal recessive disease
